# mucolipidosis III gamma

Organism: Homo sapiens
Source: Alliance of Genome Resources disease annotations
Evidence codes: IAGP association of genotype and phenotype

A mucolipidosis that is characterized by short stature, skeletal abnormalities, cardiomegaly, and developmental delay and that has material basis in homozygous or compound heterozygous mutation in the GNPTG gene, which encodes the gamma subunit of N-acetylglucosamine-1-phosphotransferase, on chromosome 16p13.

Associated genes (1):
- GNPTG (N-acetylglucosamine-1-phosphate transferase subunit gamma): implicated, IAGP

Identifier: DOID:0080678
Synonyms: GNPTG-MUCOLIPIDOSIS; ML IIIC; ML III gamma; mucolipidosis IIIC; mucolipidosis III, complementation group C; mucolipidosis III, Iranian variant form
Parent terms: is a autosomal recessive disease; is a mucolipidosis; is a glycoproteinosis
